Organism: Homo sapiens
Source: Enrichr library Rummagene kinases
Set type: gene sets mined from supplementary tables of open-access papers
Resource: https://rummagene.com/

Genes (14):
TNF, EPDR1, TNFRSF10A, TP53, TNFRSF10D, TNFRSF10C, TIMP3, THBS1, TNFRSF25, TIMP1, TNFRSF10B, VEGFA, TNFRSF1A, TWIST1

Gene set: PMC6352339-12858 2019 105 MOESM1 ESM.docx-0-TGFBR1 TGFBR1
Study: PMC6352339
